# muscle filament sliding (GO:0030049)

Organism: Homo sapiens
Source: miEAA, GO Annotations indirect mature

microRNAs (46):
hsa-miR-145-3p hsa-miR-6822-5p hsa-miR-6825-3p hsa-miR-494-3p hsa-miR-1273h-3p hsa-miR-3175 hsa-miR-143-5p hsa-miR-106b-5p hsa-miR-335-5p hsa-miR-6761-3p hsa-miR-873-5p hsa-miR-5584-5p hsa-miR-92a-3p hsa-miR-21-5p hsa-miR-5196-5p hsa-miR-497-5p hsa-miR-23a-3p hsa-miR-3174 hsa-miR-3166 hsa-miR-34a-5p hsa-miR-4773 hsa-miR-3944-5p hsa-miR-1-3p hsa-miR-3179 hsa-miR-6071
hsa-miR-3202 hsa-miR-892a hsa-miR-4747-5p hsa-miR-576-3p hsa-miR-3685 hsa-miR-1185-5p hsa-miR-9500 hsa-miR-124-3p hsa-miR-3162-5p hsa-miR-6828-3p hsa-miR-3605-5p hsa-miR-3679-5p hsa-miR-8064 hsa-miR-6750-5p hsa-miR-6831-3p hsa-miR-1910-5p hsa-miR-133a-3p hsa-miR-1258 hsa-miR-10b-5p hsa-miR-155-3p hsa-miR-4771
